mating projection tip
Candida dubliniensis CD36, Gene Ontology annotations

The apex of the mating projection in unicellular fungi exposed to mating pheromone; site of polarized growth.

Identifier: GO:0043332
Parent terms: is a site of polarized growth; is a cell tip; part of mating projection
Child terms with annotated genes: mating projection actin fusion focus (9)
Aspect: cellular component
Evidence codes: IEA electronic annotation

Genes annotated directly: located in, IEA (13):
ARC15, KIP2, CD36_60210, TPM2, MYO5, CD36_41840, BEM1, ACT1, PFY1, HOF1, TUB4, CD36_21070, GSC1

Further genes annotated to more specific terms (8):
CSC25 CRN1 RAS1 ACF2 CD36_13040 XOG1 MYO2 ENG1
